Organism: Homo sapiens
Source: Enrichr library lncHUB lncRNA Co-Expression
Set type: genes whose expression correlates most with the named gene across public RNA-seq samples
Resource: https://amp.pharm.mssm.edu/lnchub/

Genes (100):
ADGRE2, AHSP, ALAS2, ARRDC5, ATP6V0A2, ATP8B4, BAHCC1, BIN2, C11orf21, CCDC200, CCDC62, CD244, CD33, CD38, CD84, CD96, CDK6, CHST12, CNTRL, CTSW, DOCK2, DOK3, EBLN2, EPB42, FAM186B,
FAM78A, GAB3, GFI1B, GOLGA8H, GOLGA8J, GOLGA8K, GOLGA8N, GOLGA8O, GOLGA8Q, GOLGA8R, GOLGA8T, GPR174, GRIFIN, GYPA, GYPB, HBA1, HBA2, HBD, HBG2, HEMGN, HSH2D, IGLL1, INPP5D, ITGA4, KLF1,
KLHL33, LAT2, LINGO3, LPAR4, LRRC28, LYL1, MACROH2A1, MED12L, MPHOSPH9, MYCBP2, NCKAP1L, NFE2, NPIPB5, NPIPB8, NPIPB9, NRROS, NUTM2G, OGT, OR13C3, OR13C4, OR13C9, OR13D1, OR13F1, OR52N1, OR52N5,
P2RX1, PARVG, PDE7A, PIK3R6, PLCB2, PRAM1, PRR23E, PRSS57, PTX4, RAB37, RASGRP2, RGS18, S100Z, SEPTIN6, SLFN14, SPDYE17, SPDYE21, SPDYE8, SPDYE9, SPN, SPNS3, TEC, TEX52, TSPAN32, ZNF852

Set: LINC01565
